negative regulation of heart contraction (GO:0045822)
Homo sapiens, miEAA, GO Annotations mature

microRNAs (1):
hsa-miR-208a-3p
